Gene set: SETBP1
Species: Homo sapiens
Database: Harmonizome dataset Pathway Commons Protein-Protein Interactions
Description: SET binding protein 1. This gene encodes a protein which contains a several motifs including a ski homology region and a SET-binding region in addition to three nuclear localization signals. The encoded protein has been shown to bind the SET nuclear oncogene which is involved in DNA replication. Mutations in this gene are associated with Schinzel-Giedion midface retraction syndrome. Multiple transcript variants encoding different isoforms have been found for this gene. [provided by RefSeq, Aug 2011] (NCBI Entrez Gene Database, 26040)
Link: http://www.ncbi.nlm.nih.gov/gene/26040
Set type: interacting protein
Association: protein-protein associations from low-throughput or high-throughput protein-protein interaction data
Measurement: association by data aggregation

Genes (3):
- APP (amyloid beta precursor protein)
- SET (SET nuclear proto-oncogene)
- SUMO1 (small ubiquitin like modifier 1)
